microRNA set: Negative feedback regulation of MAPK pathway
Species: Homo sapiens
Database: miEAA, miRPathDB Reactome mature

microRNAs (6):
- hsa-miR-143-3p
- hsa-miR-494-3p
- hsa-miR-550a-3p
- hsa-miR-6085
- hsa-miR-6813-5p
- hsa-miR-9-3p
